Organism: Homo sapiens
Source: CellMarker 2.0
Tissue: Peritoneal fluid
Condition: normal

Marker genes (2):
- CD40 (CD40 molecule): experiment (PMID 31907005)
- FCGR1A (Fc gamma receptor Ia): reported as CD64; experiment (PMID 31907005)

Cell type: M1 macrophage, Peritoneal fluid
Cell Ontology: CL:0000863
Papers: Mass cytometry analysis reveals a distinct immune environment in peritoneal fluid in endometriosis: a characterisation study. BMC medicine 2020 (PMID 31907005)
